# pericentric heterochromatin formation

Organism: Gallus gallus
Source: Gene Ontology annotations
Aspect: biological process
Evidence codes: IEA electronic annotation; ISS sequence or structural similarity

The compaction of chromatin located adjacent to the CENP-A rich centromere 'central core' and characterized by methylation of histone H3K9, into heterochromatin, resulting in the repression of transcription at pericentric DNA.

Genes annotated directly (2):
- SUV39H2 (suppressor of variegation 3-9 homolog 2): involved in, ISS; IEA
- G2E3 (G2/M-phase specific E3 ubiquitin protein ligase): involved in, IEA; ISS

Identifier: GO:0031508
Synonyms: centromere chromatin silencing; centromeric heterochromatin biosynthesis; centromeric heterochromatin formation; centromeric silencing; chromatin silencing at centromere; heterochromatic silencing at centromere
Parent terms: is a constitutive heterochromatin formation
